Organism: Canis lupus familiaris
Source: Gene Ontology annotations
Aspect: cellular component
Evidence codes: IEA electronic annotation

Genes annotated directly (1):
- CFP (complement factor properdin): located in, IEA

GO term: cytoplasmic side of Golgi membrane
The leaflet of the Golgi membrane that faces the cytoplasm, including any protein embedded in, attached to, or peripherally associated with it.
Identifier: GO:0098548
Parent terms: is a cytoplasmic side of membrane; part of Golgi membrane
